Organism: Mus musculus
Source: Gene Ontology annotations
Aspect: cellular component
Evidence codes: IEA electronic annotation; ISO sequence orthology; ISS sequence or structural similarity

Genes annotated directly (1):
- St3gal1 (ST3 beta-galactoside alpha-2,3-sialyltransferase 1): located in, ISS; IEA; ISO

GO term: Golgi medial cisterna membrane
The lipid bilayer surrounding any of the thin, flattened compartments that form the medial portion of the Golgi complex.
Identifier: GO:1990675
Synonyms: Golgi apparatus medial cisterna membrane; medial-Golgi cisterna membrane
Parent terms: is a Golgi cisterna membrane; part of Golgi medial cisterna
